# ZNF26 (zinc finger protein 26)

Organism: Homo sapiens
Source: ChEA3 tissue library, colon
Content: genes co-expressed with the factor in samples of this tissue

Co-expressed genes (300):
SLC35E3, RPS6KA5, RP11-307A17.2, SAG, MYLK3, ZNF793, ZBTB8B, FAM228B, TMEM192, SHISA9, PGBD4, CCDC122, MTO1, ZNF445, HNRNPA1P54, ZNF506, ZNF382, SSTR2, ZNF527, WDR31, ASB3, HELB, ZBTB8A, WDPCP, USP8,
CLN5, FAM221A, ZSCAN30, CFAP74, ZNF850, CACNA1A, CRX, INTU, ZNF383, METTL21A, CA5A, ATXN3, ZNF713, WTIP, TRIM72, ZNF8, ZNF891, ZNF554, MCF2L2, NANOG, ADAMTSL3, TCF23, MORN3, FTO, GABPB2,
TMEM212, NPFFR1, ZNF562, ZNF426, TTC7B, KYNU, TSPAN10, CCDC125, KLRD1, CYB5R5, HTN1, ZNF726, CYP4F8, SLC36A2, KIAA1328, CFAP97D1, KCNB1, C2orf81, AGO3, PKD1L2, OLA1P3, P2RX5-TAX1BP3, NEDD4, YIPF4, RILPL1,
FAM227A, MLANA, ZNF431, ZNF665, TRIM73, YWHAQP5, TRMT9B, ZNF347, ADAM32, AC110926.4, CEACAM22P, CCDC144A, RP5-1000K24.2, CYP1A2, ZNF419, CFAP251, CTD-2521M24.4, FAM241A, AP1M1, RP11-169L17.3, KIR3DX1, FRK, TMEM45A, RP11-586D19.1, C5AR2,
ACBD7, SCD5, C15orf40, PCDHA4, CNKSR3, ORAI2, RBM22P2, CACNG8, RPAP2, SFXN2, KIF6, ZNF774, SCAND2P, AS3MT, ODF2L, MIPOL1, KCNG4, HTN3, RIPPLY3, GALR1, ADGRD2, DENND2C, MORC4, CSPG4P12, ZNF101,
LDHAL6CP, LRRC57, RP11-624J6.2, CYSLTR1, OPA3, MTRFR, NKAP, TCTN1, SRD5A1, AP4S1, CHST12, TOGARAM2, SEC14L6, ZNF791, FRRS1L, RAD51D, ZFP14, NME7, ZNF667, ZNF766, ORC4, MAB21L3, MPV17L, CA5B, CYP3A43,
TMEM78, ZNF765, LRCH3, SLC27A5, CCL16, SLC4A8, ZNF716, CIMIP5, KCNA7, RNF115, CFLAR, ARL10, RP11-570L14.1, ATP6V0A2, AL354828.1, FGF13, GRAMD4P3, CTC-539A10.7, RP11-77H9.1, FAM153CP, CFAP107, RHD, TMEM116, ZNF70, PLEKHA5,
LIN28A, AACS, KCNJ6, LCLAT1, SLC1A6, TERB1, PLEKHD1, SLC7A14, ZKSCAN3, PARP15, LYRM4, PLA2G2C, TNFRSF9, HNRNPA1P40, STK33, ZNF268, DNAL1, ZNF670-ZNF695, AP006285.1, AP006285.2, SLC19A4P, DNAAF1, ZNF788P, MAS1, GLB1L3,
SVOP, CFAP221, RP11-58E21.1, XPNPEP3, ZDHHC15, KIAA2012, ZNF843, AL023806.1, ZFP42, EYS, FBXO48, ZNF675, TCAF2, ASTN2, HINFP, SV2B, C8orf34, CCDC30, CEP43, OR7D2, RILPL2, TAF8, C2orf92, SMAD2, AC017081.1,
AC017081.3, SLC26A8, TMEM213, SLC4A5, DMC1, VWA5B1, PCDHGA6, RP11-111M22.2, CFAP69, EFCAB6, CNR2, ZNF99, ZYG11A, XRCC2, CRPPA, C12orf76, OPRM1, ZNF37BP, CSMD3, CATSPERG, TRUB2, PPP5D1P, RP11-124D2.7, MGAT4C, CHRNB4,
FUT8, GPALPP1, DRC8, PPIAL4G, ZNF225, GFOD2, UNC80, PCDHA9, NIFKP4, PDE6A, AC111200.2, ABCA13, TRIM41, KAT7, TMC2, SZT2, ZNF826P, BEND2, GTF2IRD2, NRDE2, SLFN12L, PXMP4, CFAP92, AC009060.1, SOD2,
FLG2, LAMB4, STAC2, SLC36A3, RP11-74M13.4, POU5F2, SCLY, CNDP1, FBXO15, AP002962.1, CFAP54, HYPK, CA6, SPATA6L, NOS2P3, IRGQ, RP4-701O16.5, SPTLC3, UNC13C, DRAXIN, PUS7L, AC109486.1, ASB18, RIMS2, PRND
